Organism: Homo sapiens
Source: Gene Ontology annotations
Aspect: biological process
Evidence codes: IDA direct assay; IMP mutant phenotype

Genes annotated directly (4):
- BCKDHA (branched chain keto acid dehydrogenase E1 subunit alpha): involved in, IMP PMID:10745006; IDA PMID:3593587
- DBT (dihydrolipoamide branched chain transacylase E2): involved in, IDA PMID:3593587
- BCKDHB (branched chain keto acid dehydrogenase E1 subunit beta): involved in, IMP PMID:10745006; IDA PMID:3593587
- DLD (dihydrolipoamide dehydrogenase): involved in, IDA PMID:3593587

GO term: branched-chain alpha-keto acid decarboxylation to branched-chain acyl-CoA
The chemical reactions and pathways resulting in the formation of a branched-chain acyl-CoA by the oxidative decarboxylation of a branched-chain alpha-keto acid derived from L-leucine, L-isoleucine or L-valine. This pathway comprises a series of three reactions carried out by a multisubunit complex called the 'branched-chain alpha-keto acid dehydrogenase complex', even though branched-chain alpha-keto acid dehydrogenase activity describes only one of those reactions. The combination of the three reactions can be summarized as: 3-methyl-2-oxobutanoate + coenzyme A + NAD+ -> branched-chain acyl-CoA + CO2 + NADH. Specific substrates include 3-methyl-2-oxobutanoate (a transamination product of L-valine), (S)-3-methyl-2-oxopentanoate (a transamination product of L-isoleucine) and 4-methyl-2-oxopentanoate (a transamination product of L-leucine), which generate the products 2-methylpropanoyl-CoA, 2-methylbutanoyl-CoA and 3-methylbutanoyl-CoA, respectively.
Identifier: GO:0120552
Synonyms: branched-chain 2-oxo acid dehydrogenase system; branched-chain alpha-keto acid dehydrogenase system
Parent terms: is a carboxylic acid metabolic process; is a fatty-acyl-CoA metabolic process; part of branched-chain amino acid catabolic process
